Organism: Rattus norvegicus
Source: miRDB v6.0
Method: targets predicted by MirTarget, scored from 50 to 100; a score above 80 is most likely real

Predicted targets, score 80 to 90 (21):
- Ube2d2 (ubiquitin-conjugating enzyme E2D 2)
- Fam220a (family with sequence similarity 220, member A)
- Anks1a (ankyrin repeat and sterile alpha motif domain containing 1A)
- Syngr3 (synaptogyrin 3)
- Phf8l (PHD finger protein 8 like)
- Dscaml1 (DS cell adhesion molecule-like 1)
- Mrps2 (mitochondrial ribosomal protein S2)
- Tmtc3 (transmembrane O-mannosyltransferase targeting cadherins 3)
- Taf7l (TATA-box binding protein associated factor 7-like)
- Mixl1 (Mix paired-like homeobox 1)
- Bcar3 (BCAR3 adaptor protein, NSP family member)
- Rab5if (RAB5 interacting factor)
- Opa3 (outer mitochondrial membrane lipid metabolism regulator OPA3)
- Aicda (activation-induced cytidine deaminase)
- Ythdf1 (YTH N6-methyladenosine RNA binding protein F1)
- Asb8 (ankyrin repeat and SOCS box-containing 8)
- Slc30a5 (solute carrier family 30 member 5)
- Map3k3 (mitogen activated protein kinase kinase kinase 3)
- Pcdha4 (protocadherin alpha 4)
- Arb2a (ARB2 cotranscriptional regulator A)
- Arhgap4 (Rho GTPase activating protein 4)

Predicted targets, score 90 to 100 (6):
Acap3, Cacnb4, Celsr3, Cep57, Pcdhb20, Zfp707l1

microRNA: rno-miR-193a-5p
